# pallidum (globus pallidus complex)

Organism: Mus musculus (genes given as human orthologs)
Source: Harmonizome dataset Allen Brain Atlas Adult Mouse Brain Tissue Gene Expression Profiles
Set type: tissue
Association: gene-tissue associations by differential expression of gene across tissues
Measurement: gene expression by in situ hybridization

High expression (265):
AREL1, INF2, PDE10A, ELMOD1, SMAD4, PARD3, OTOF, CPNE5, ADCY5, GPR83, SH3RF2, RYR1, RASGRP2, BCR, PPP1R2, ADORA2A, STRN, PTTG1IP, RASD2, SMPD3, TESC, ITGA5, RIC8B, DSTYK, RPS6KA5,
WNT2, CDC42EP3, TBC1D8, NDRG4, AKAP1, SMARCD3, DRD1, CACNA2D3, SLC1A7, CHRM4, RGS9, BCL11B, GPR6, PDYN, DLX6, SUN2, MEGF10, ELAPOR1, SH2D5, WFS1, ZBED3, PPP1R9A, CDK19, SYNDIG1L, RPS6KA4,
PPP2R2A, FLRT3, PDPK1, GSG1L, ZSWIM6, DRD2, KDM3A, REM2, CEBPD, GUCY1A1, GNAL, RNF122, TOMM70, SPEG, RGS20, GPRIN3, ERLIN1, CLIP4, FHIP2B, ACY1, GPR88, CA11, KCNA4, CHMP1B, PLCL2,
SERPINA9, TMEM88, PCDHGA7, OSBPL8, GNG7, ST8SIA3, HIRIP3, STK26, GRIPAP1, CRYBG3, LINGO3, SLC35E1, ARG2, RGS2, KCNJ2, KCNQ5, SLC35D3, SLC25A27, NETO1, DGAT2, CBR3, TMTC1, DZIP1L, EFHC2, PMEPA1,
LZTS3, SNX25, MYT1L, SESN3, PRKAR2B, PPP1CA, PTPN5, PAPOLB, TMEM213, HEXB, CACNA1H, TMOD1, C3orf70, SYTL5, MCHR1, IPPK, HTR1B, LZIC, WDPCP, DPY19L3, CALR3, MEIS2, PRR15L, PDZD8, B3GNT2,
RPS6KA3, CD3D, SOWAHA, LHX6, TRERF1, COX15, FAM110B, TPST1, VRK1, IL2RG, RARB, TMEM164, ARGLU1, MRTFB, HRAS, IVNS1ABP, SLC2A13, GNB5, NUP93, TACR1, NANOS1, LRRK2, MLLT10, CYP3A7, HFM1,
ARHGDIB, SERTAD4, ARHGEF9, SLC41A1, SLC6A18, SPATA6, MN1, PBLD, PDE8B, IRAK3, ACTN1, MAP2, FRMD8, ATP5MF-PTCD1, C19orf38, HPCA, SLC25A26, GPR152, GABRD, MAN1A1, PPP1R1B, AP1S1, STIL, C6orf62, ARL13B,
CHTF8, REC114, GDNF, SELPLG, ACVR1C, MRO, CDHR3, SPOCK3, PPP1R16B, ADRA2C, HHIPL1, FGF14, SRSF7, PRSS46P, KPTN, CA12, SH3PXD2B, SMYD1, PPP3CA, FKBP1A, SRM, KCNIP2, DGKH, GAD1, DNMBP,
CNFN, KIAA0232, KCNA5, GCLC, CHST15, TAC1, FILIP1, GPR149, SAMD12, MAGI3, LRRTM3, ZNRF1, ABLIM2, FCHO1, TCP11X2, CSMD3, ARPC2, SPATA2L, TRIM35, GCNT3, OR8I2, MTERF1, SELENOW, ADGRL3, NSG1,
KAZN, MYO1B, QSOX2, SYDE2, POU3F4, TET1, SNIP1, TNFAIP6, SPSB2, ANK3, ACTL6B, STAR, SPTBN4, MBD3, MRTFA, FBH1, SDHC, SLC31A2, PDE7B, GLCCI1, TTYH1, TDRP, CD4, ELFN1, FAM171A1,
CACNG4, RASGEF1B, CPPED1, SLC39A2, YLPM1, CRISP2, TSPOAP1, SIPA1L1, SCUBE3, CHD3, SORBS1, ITGB8, HNRNPDL, DRD3, LLPH

Low expression (271):
GRM2, SLC67A1, MARCHF1, KDM4C, USP53, LYZL4, RHBG, CASP8AP2, BCL2A1, S100A4, SLC9A9, SLCO1B3, RNF213, SLC17A4, NKAIN3, NRN1, TUBD1, SLC4A8, TMEM190, SEMA4A, EPHB3, SLC6A14, CNRIP1, ABCB7, PKD2L1,
UTP3, OTX1, PLA2G12A, CHST6, NTRK3, IBA57, IL1R2, MARS2, GPR180, DPP4, A4GALT, NT5C1A, TAF1D, RHBDF1, PID1, TUBAL3, RIMS4, KLHL34, PAX7, SLC2A8, SLC16A5, MAST4, NUP133, SLC10A2, PUS7L,
CYP7A1, PIGH, SLC26A1, MED22, INHBE, PCDHGA2, C1orf52, MAST1, CNGB3, ZNF711, SETBP1, AIFM3, IFT54, EPS8L3, IRX4, DNAJC6, ADAMTS2, HEATR5A, TVP23A, CRYGB, KRT36, TYMP, AXDND1, SNX4, SLC22A2,
ACRV1, PSMB4, SLC7A13, LRRC61, IFT81, MID1, WNT7B, PSME3, SH2D4A, KITLG, STK31, WDR25, CRLS1, SOX5, ILDR1, MYB, NSUN6, RDH16, HMGCLL1, HECW1, SARM1, WDR77, KLHDC2, PRMT7, C1orf56,
MALL, CRKL, ZCCHC2, CHCHD1, ETS1, MMAA, CASP9, PSMA5, NKG7, NAP1L3, SLAIN2, SH3TC2, ZNF658, DMXL1, CTXN2, GK5, SLC38A12, SPRR1A, WDR41, FZD10, BACH2, COG5, LYPLAL1, NOL4, PJVK,
TMEM150C, TBX21, TERB2, TLX2, MTFP1, LY75, SYT13, KLHL25, CD34, CIB3, IFT122, FAM170B, KDM2B, KCNJ3, MAP2K2, COL12A1, C17orf67, ADCYAP1, PRNP, RWDD2A, HERPUD2, EMP1, GHRH, RYK, SLC9B2,
AIF1, EIF3K, IFNGR2, NPDC1, SELENON, GRP, SCGB3A1, DAND5, SLC5A12, ZBTB4, NSUN4, ATM, TACR2, TRMU, PRODH2, LMX1A, HOXA6, KCNJ6, IFNK, CLEC1A, NCALD, PGC, GLS, DYTN, NR3C2,
PLXNA3, LIG3, CACNA1S, ANKRD1, NFATC2IP, AQP9, ETV3, PLG, DNASE1L1, GPR179, PCDHB5, OLFM1, ZNF469, ACTL7B, HCRTR2, ATP7B, PLCE1, GLI3, TSHB, NTF3, DDX3X, PPM1A, STMN2, PRKCA, SLC24A1,
CATSPERZ, RTKN2, IGFBP5, KCTD21, CAST, CNOT6, SSBP1, RELB, ODF2, OTOA, PTPN18, CDAN1, MAPK11, RNF144A, C9orf40, CYTH4, SLITRK1, NPFF, ENDOG, VEPH1, NR5A1, GLDN, ZNF846, CTIF, NKAIN4,
VPS50, PAX2, MROH9, PCDHB2, EPPIN-WFDC6, ISM1, ABLIM1, WWOX, NR2E3, RXYLT1, CAMP, TNNI3, SCAND1, CTTN, NECTIN1, DTX1, PYGL, SLC22A4, HES1, MYH7, CLRN3, CBLN3, PAX3, UPP2, BEST1,
NDST3, ZCCHC4, PCGF5, RPS10, MARVELD3, CD83, E4F1, FTMT, JADE3, C8orf76, CHRNB3, BPIFA2, RHOF, ATP6V1A, UTF1, NPR2, MGME1, ZBTB40, IGSF1, GABBR2, GPATCH2
